cardiac ventricle formation
Homo sapiens, Gene Ontology annotations

The developmental process pertaining to the initial formation of a cardiac ventricle from unspecified parts. A cardiac ventricle receives blood from a cardiac atrium and pumps it out of the heart.

Identifier: GO:0003211
Parent terms: is a cardiac chamber formation; part of cardiac ventricle morphogenesis
Child terms with annotated genes: cardiac left ventricle formation (2); cardiac right ventricle formation (2)
Aspect: biological process
Evidence codes: IMP mutant phenotype; ISS sequence or structural similarity

Genes annotated directly (2):
- MESP1 (mesoderm posterior bHLH transcription factor 1): involved in, IMP PMID:18297060
- MEF2C (myocyte enhancer factor 2C): involved in, ISS

Further genes annotated to more specific terms (3):
HAND1, HAND2, TBX5
